TRO (Homo sapiens): relations recorded in curated interaction databases

TRO interacts with ARPC5 (IntAct/BioGRID) [PMID 28514442, 33961781]; BYSL (IntAct/BioGRID/HPRD) [PMID 9560222]; CACNB4 (IntAct) [PMID 16525042]; DCAF4 (BioGRID) [PMID 37689310]; DNAJB2 (IntAct/BioGRID) [PMID 26186194, 28514442, 33961781]; DUSP16 (BioGRID) [PMID 33961781]; DYNLT4 (BioGRID) [PMID 33961781]; EBP (IntAct/BioGRID) [PMID 30021884]; ERBB4 (IntAct/BioGRID) [PMID 17360433, 21191175]; FAF2 (IntAct/BioGRID) [PMID 26186194, 28514442, 33961781]; FBL (IntAct/BioGRID) [PMID 26186194, 28514442, 33961781]; FHL3 (IntAct/BioGRID) [PMID 25416956]; FOS (HPRD) [PMID 15867431]; FTL (BioGRID) [PMID 33961781]; GNAS (IntAct/BioGRID) [PMID 26186194, 28514442, 33961781]; H2BW1 (BioGRID) [PMID 33961781]; IRF3 (IntAct/BioGRID) [PMID 25609649]; KLK12 (BioGRID) [PMID 33961781]; KRT18 (IntAct/HPRD) [PMID 9560222]; KRT8 (IntAct/HPRD) [PMID 9560222]; LARP4B (BioGRID) [PMID 33961781]; LINC00839 (BioGRID) [PMID 30631154]; LINC02870 (BioGRID) [PMID 33961781]; LRP1 (BioGRID) [PMID 33961781]; MLF1 (IntAct/BioGRID) [PMID 26186194, 28514442, 33961781].
TRO interacts with NBEAL2 (IntAct) [PMID 29187380]; NCAPH2 (IntAct/BioGRID) [PMID 28514442, 33961781]; NXF2 (IntAct/BioGRID) [PMID 28514442, 33961781]; NXF2B (IntAct/BioGRID) [PMID 28514442, 33961781]; PCM1 (BioGRID) [PMID 34079125]; PPM1E (IntAct/BioGRID) [PMID 28514442, 33961781]; PRKCD (IntAct/BioGRID) [PMID 21191175]; PRKN (BioGRID) [PMID 35256949]; RABGAP1L (IntAct/BioGRID) [PMID 28514442, 33961781]; RC3H2 (BioGRID) [PMID 30209976]; RET (BioGRID) [PMID 34079125]; RPL13 (BioGRID) [PMID 26186194]; RPL28 (IntAct/BioGRID) [PMID 28514442]; RPS2 (BioGRID) [PMID 26186194]; SPACA1 (IntAct/BioGRID) [PMID 26186194, 28514442, 33961781]; SRPK3 (BioGRID) [PMID 33961781]; THBS3 (IntAct/BioGRID) [PMID 26186194, 28514442, 33961781]; TIAL1 (IntAct/BioGRID) [PMID 28514442, 33961781]; TMEM74 (BioGRID) [PMID 33961781]; TNFRSF1B (BioGRID) [PMID 33961781]; TNIP2 (IntAct/BioGRID) [PMID 30561431]; TROAP (IntAct/BioGRID) [PMID 9560222]; TUB (BioGRID) [PMID 33961781]; UBC (BioGRID) [PMID 16196087]; USP7 (IntAct/BioGRID/HPRD) [PMID 16713569].